DIPLOSALSALATE
Homo sapiens, Probes & Drugs

Targets (5):
- CYP1A2 (cytochrome P450 family 1 subfamily A member 2): biochemical pActivity 4.9
- KDM4E (lysine demethylase 4E): biochemical pActivity 4.5
- CSF1R (colony stimulating factor 1 receptor): biochemical pActivity 8.66
- LMNA (lamin A/C): biochemical pActivity 6.5
- CYP2C9 (cytochrome P450 family 2 subfamily C member 9): biochemical pActivity 4.8
